Organism: Homo sapiens
Source: Enrichr library Rummagene signatures
Set type: gene sets mined from supplementary tables of open-access papers
Resource: https://rummagene.com/

Labelled up (28):
ACER2 ADGRL3 AMIGO2 ATP2B2 BMF BST1 C5AR1 CCRL2 CHP1 CPT1A CTSH CYP39A1 CYS1 HBP1 KRT79 LGALS9 LGALS9B LGALS9C LYVE1 MMP3 OSGIN1 PNP PRSS23 SFTPD SGPP2
STBD1 UCP2 UPP1

Set: PMC9788990-mmc5.xlsx-Data-SD Up Li Et Al Up
Study: PMC9788990
